Transcription factor: NR2F6 (nuclear receptor subfamily 2 group F member 6)
Species: Homo sapiens
Database: ChEA3, ReMap ChIP-seq library
Content: genes near the strongest ChIP-seq peaks of the factor, merged over experiments

Putative targets (1450):
PIM3, SERPINA1, MIR6821, IRF2BP2, XBP1, MIDN, CIRBP, FGFR3, CD7, EXOC3L4, ID1, BMF-AS1, MIR3193, SECTM1, ETV4, MIR26B, APOE, KDF1, MIR6787, CTDSP1, TRNP1, IER2, STX10, ABALON, SLC16A3,
HEXIM1, SDC4, ATP5F1D, MIR21, ABCC3, DLGAP1-AS2, RNU6-450P, SERPINA2, APOC1, CYSRT1, RNF208, TCEA2, RNF224, SOX18, PLCD3, VAMP5, SLC34A3, ACBD4, LSM4, BCL2L1, CIRBP-AS1, LINC01348, CHKA, MIR5188, GDF15,
SERPINF2, UBC, CEACAM16, ROCK2, SEPHS2, TOMM40, RNU6-927P, DUSP1, HMGN4, GASAL1, CXXC5-AS1, TTYH3, PPARA, VIL1, ZFP36L1, MISP, HEXIM2, CBARP, CTSB, LINC00184, DEPP1, CDC34, CXXC5, LINC01970, TOB1,
LIME1, TOB1-AS1, MIR6088, NDOR1, TMEM203, NOL4L-DT, TNRC18, BMF, LINC01637, SLC2A4RG, DLGAP1-AS1, TPRN, FRMD8, FAM174C, PGPEP1, TMEM37, BCL3, GSE1, ASPSCR1, MIR3189, SYS1, RN7SL513P, DUSP6, SLC25A45, RNU6-236P,
AIFM3, AXIN2, TMC8, TMC6, PCK1, HDHD3, SYS1-DBNDD2, ZNRF3-AS1, HES1, LINC00570, ASXL1, TUBB4B, TMEM72-AS1, RN7SL126P, RASSF4, PAM16, GLIS2-AS1, ALB, GSN-AS1, ADORA2A-AS1, CDC42EP1, ORMDL3, ESRRA, MIR6813, RNF181,
BORCS6, ARHGAP45, LINC01836, UPK2, TNFRSF1A, GPRC5C, TPGS1, ITGB2-AS1, AHCY, TMEM107, UPB1, RN7SL391P, MIR4734, MIR3188, NCOA4, BCL9L, EHBP1L1, NEAT1, JUND, COL11A2, GSDMB, LBHD2, MIR4492, CATSPERZ, PRM1,
RN7SL79P, CLDN9, SNORD118, AFP, NOL4L, RNU7-195P, SLC26A6, MIR6824, MLLT6, HDAC5, SLC16A5, MIR22HG, MIR6791, TMEM89, ATF7IP2, FAM89B, GPR108, C3, TRIP10, RNU6-287P, RNU6-384P, LASP1, WDR81, IL40, DCTPP1,
PACSIN3, PRM2, RNY4P10, VAMP2, CSNK1D, SRC, GZMM, PER1, SYNJ2-IT1, ACSL5, ZNRD2, ZNRD2-DT, RGS19, FAM169A, OPRL1, TBX2, SLC39A7, TNFRSF12A, ITGB2, ID2, VAMP8, GGCX, RXRB, SCARB1, RNA5SP448,
STAT6, PRM3, CLDN6, MIR3646, LINC00677, AURKB, DDB2, MIR4793, RN7SKP223, ZNRF3-IT1, HCG11, TNFAIP2, MTUS1, HJV, SAMHD1, LINC00671, LRP1, RPS21, SLC38A2, KCNK4, IGF2BP1, IER3, RN7SL353P, CCDC57, NHERF1,
MIR3615, LAMA5, SYNJ2, TRMT112, PRDX5, SNORD1A, SNORD1B, IER3-AS1, ACTN4, FLOT1, SLC7A5, ID2-AS1, SNORD1C, LINC01770, RNF215, MIR22, TMEM278, RPL23, SNHG16, RNU6-564P, NR1D1, GRB7, VWA1, NOTUM, RN7SL688P,
LINC02139, APOB, TNP2, LRRC25, THOC6, TM4SF1, LZTR1, BAD, TM4SF1-AS1, SNORA21, G6PC1, HCFC1R1, RNASE7, ECE1, MTFP1, RHOF, TP53INP2, MIR548H2, RNASE8, PTP4A1, MYO7A, LGALS2, MIR6745, CIMIP2A, RNU6-20P,
EFNA2, LINC01132, SNORA21B, MIR6775, PELATON, GPT2, TBX2-AS1, LINC02875, GLIS2, LINC01089, LINC01547, ANKRD65, SLX9, MIR8085, NAA80, HYAL3, CABLES2, NECTIN2, RNU6-131P, CYGB, LRP5, LGALS8, SETD1B, SERPINF1, LINC01270,
TSKU, MSMB, HNF4A-AS1, FLNB-AS1, UQCRC1, KCNK7, RNU6-502P, IFRD2, BCOR, HSD17B8, SNORD83B, SEMA3B, SEMA3B-AS1, TEX19, SMAD3, NAGLU, CEBPA, EFNA1, RNA5SP397, RNVU1-6, LTBP3, CEBPA-DT, MIR6872, RN7SL215P, SLC13A5,
MRPL4, LRRC3C, LKAAEAR1, LSMEM2, SLC11A1, DEAF1, PLIN2, LINC01719, MIEN1, ARFGAP2, AHSG, HS1BP3-IT1, MRPS23, TRIM7, SREBF1, USP39, LRP1-AS, HCG20, ZMIZ1, C20orf204, MIR4316, MAP3K11, RAB17, SNORD83A, LINC01962,
ICAM1, PCNX3, GPR137, APOA4, APOC3, CP, PLCXD1, TBC1D8-AS1, CCDC142, TTC31, SLC22A7, RNA5SP429, TMEM150A, POLR2E, MIR4692, MIR4726, CHCHD10, C20orf181, RNASE13, MMP11, ARHGEF16, DDIT4-AS1, LRRC45, ZMIZ1-AS1, LBX2-AS1,
SFXN3, TST, VASN, SRCIN1, FZD5, PDZD7, SLC38A3, MTSS2, STPG3, LINC00324, AGXT, DUSP9, LBX2, SLC1A7, TTR, FST, GNAI2, MIR5787, TBC1D14, CDH1, DDIT4, MIR6883, TLCD2, MPST, DHCR24,
PLEKHG6, ZNF22, NTRAS, MIR4761, CDK3, SIVA1, PDLIM2, CENPX, RN7SL200P, MRPL53, IQCN, HSD17B1, TECTB, ZBTB7B, ABHD16B, NKD1, ZNF22-AS1, TMBIM1, ASS1, FTH1, OLMALINC, KPNA7, CORO2A, LINC02913, LAMB2,
SLC50A1, GLRX5, MIR6715A, EPO, TMEM51-AS2, SCARNA13, PIGU, ARHGEF40, FOSB, LGALS8-AS1, LINC02288, CBX4, ELF3-AS1, TMEM212, ARHGAP12, KAZALD1, CUEDC1, STPG3-AS1, NDRG2, HM13-AS1, PICSAR, COL18A1-AS1, RABEP2, TLE3, SNORA80C,
MIR4728, TGM2, LENEP, IRF2BPL, SNHG10, PCGF1, ALAD, ETFB, CCDC71, TENT5B, H6PD, CPSF4L, H3C3, LINC00165, SHC1, CKS1B, MIR4258, FLAD1, LINC02028, HROB, LINC01173, ZNF787, BCAM, MIR7973-1, MIR6784,
H2BC3, IMPA2, LINC00163, ST6GALNAC2, NELFB, MIR219A1, SMAD7, CARD19, PPP1R13L, TMEM94, TBC1D4, RNASE11, POLR1G, SHB, APOC4, APOC4-APOC2, APOA2, MRFAP1L1, SAE1, MIR33B, LINC01909, TMEM80, MNT, SNORD43, MADCAM1,
RAB4A, MIR6777, EPOP, LIVAR, VEGFA, LINC02539, ZC3H4, CLDND2, APOA1-AS, PEBP1, CD19, VSIG10, MTSS1, CCNB1IP1, EPS8L2, RING1, SNTB1, C22orf15, HYAL1, MSL1, ARFRP1, SPMAP1, SIAH2-AS1, MYO18A, MALAT1,
ACSF2, BLOC1S4, TPD52L2, FGF17, MCRIP2, MOGS, SAP25, METTL26, ZNF444, S100P, DRD4, ACOX1, ZGPAT, TEN1-CDK3, TEN1, MYOM3, LDLR, LTBR, WDR90, ELF3, C2orf72, PALM, TMEM123, PFN1, SEMA7A,
AGT, SPAG9, SCD, MRPL20, LINC02365, TLX2, DHRS2, RPL3, ABCA7, H1-2, LINC01271, ANKRD9, KIFC3, TOMM40L, ENO3, SPHK1, RPPH1, RN7SL657P, PARP2, LINC02481, MKNK2, ID3, FCER1G, PDGFRB, APOA1,
KDM6B, LINC01977, TPM4, H2AC4, SIAH2, GNAT1, NKG7, WBP1, MIR34AHG, MXRA8, IL1R1, ANGPTL8, ARMH2, PTBP1, NIPSNAP1, CCL16, C2-AS1, INO80B, INO80B-WBP1, PIM1, DMTN, TRIM47, H3C2, RN7SL752P, ADD3,
LINC02324, TPX2, H4C8, SERPINA5, SERPINE1, RNU6-971P, CDS2, FAM222A, SERPINA4, SPATA20, PCNA, CXCL17, SACK1C, ZNF775, SBK3, MIR5187, CFB, CCL14, MIR4309, LINC01556, TMIGD1, ICAM4, PLLP, LINC01554, MMP20,
RN7SL237P, RINL, ACOX2, SSTR5, SSTR5-AS1, PLXND1, RFC2, SLC47A2, SSNA1, CERK, ADSS1, SCGN, CISD3, LINC02323, PSD2-AS1, LINC01855, PLXNB2, ANAPC2, COL7A1, ERCC1, ITGAL, WFIKKN1, ANGPTL4, RN7SL546P, TPPP2,
ZC3H10, ESYT1, TRIM41, B4GAT1, RNF113B, NPAS2, MAP1LC3B, IL11RA, RN7SL636P, ZAN, MIR4638, DPM3, ARAP1, RPL41, MIR3692, ACTB, MEOX1, MIR6886, ZBTB46, SNX5, MGME1, KLHDC8B, LINC01910, RXRA, MYH9,
PSD4, NAV2-AS3, ZFAT, CCNL2, TRAF7, SOCS1, MAFK, ATP9A, MIR4505, SNHG19, SLC6A19, STARD10, UPK3A, SEMA4B, TNS3, CCDC85C, MIR6717, CCN2, RTKN, SORT1, SNORD60, SAMD14, COASY, MIR378H, CSDC2,
HMOX1, TMEM51, SNRPD3, TMEM51-AS1, GUCD1, TECR, PHLDB2, RNU6-244P, STAR, RHBG, RN7SL121P, BRMS1, TRIM29, LNCTAM34A, PRKCSH, RNY4P36, RNA5SP440, LZTS2, CTSZ, TUBB, RAPGEF5, COL18A1-AS2, CEBPG, ODAD3, MIR608,
PRCD, DNAJB1, MIR639, ZNF512B, ABHD8, CARD10, C8orf58, CLMN, SMARCB1, KPNA3, SACK1C-AS1, CASKIN2, RNA5SP200, SCNN1A, CCL15-CCL14, FGA, AGPAT2, H4C2, OTUB2, ADD3-AS1, TXNIP, DDA1, TSEN54, EIF6, RNU6-323P,
APOC2, PLCB3, MIR4482, RGL3, NFATC2IP, PRPSAP1, GSTO2, MIR4690, IL4R, CCL15, TBC1D22A, SPAG7, COA3, CNTD1, ICAM5, MIR2392, GPX4, TOX3, MED11, LINC01503, CCT3, FBXO24, FBLN1, EPHB4, SNORD17,
CYB5R3, ARMH1, EHD1, TWNK, TMEM53, WBP2, SLC12A9, MRPL43, DPP4, MIR126, SNORD3J, SIPA1, WWC2-AS2, WWC2, GALT, ANG, RNASE4, RNU1-62P, MAB21L3, BICDL2, SEMA4G, PPP1R14B, ZNRF3, SIGIRR, SIGMAR1,
ABHD17A, SNORD104, SNORA50C, MIR192, SNHG25, TMEM88, FAM50B, MIR194-2, MIR711, CXCL16, ZMYND15, POP7, OAF, RCOR1, GNG4, MDC1, SNORD126, HNRNPL, C1QTNF8, FAM174B, NAIF1, SLC25A25, TRIB1, RN7SL750P, LINC01273,
OR6S1, DHX8, MIR6740, SCAMP4, SKI, AGFG2, STC2, KAAG1, RNU4-60P, SEC24A, SAR1B, PYGO2, ADAT3, XTBD1, MIR194-2HG, FARP1, MIR4491, CDK6, GPC3, SPC24, CLIC1, LINC00824, CLU, GADD45A, MSH5,
MSH5-SAPCD1, OCEL1, LINC01754, DCDC2, RAC3, LRP5L, RNASET2, SGCE, HNRNPF, NR2F6, LRCH4, MIRLET7B, MIR143, MIR6864, PLXNB1, TMEM78, PEG10, NUPR1, MIR210HG, MIR210, HYAL2, TRIM40, HMGA2, FBLIM1, ZC3H3,
ATAD3C, SOS1, MIR4763, PKP3, LINC00880, SERPINA6, WBP4, SIK3, MDS2, SYNGR2, AURKAIP1, RN7SL471P, RN7SKP175, LAMA5-AS1, RNU7-103P, MIR6843, NSMCE1, MIR6865, ELF1, EML4, ATP5MGL, GJB1, SCT, RNA5SP84, MIR4687,
MYADML2, MIR7854, ILRUN, CARMN, DNMT1, S1PR2, RN7SL45P, FAM186A, DVL1, RN7SL346P, CALML3-AS1, MANSC1, DYNLT4, CYB5D1, SNX17, EIF2B4, SOCS3, KCTD17, OMP, KLF16, RGN, FKBP2, BTBD19, LINC01714, HSPG2,
COL27A1, NUDT9, CDHR5, COL18A1, SHROOM1, CITED2, MIR6728, ENO1, SLC25A11, ENO1-AS1, RNF43, RIN1, KIF12, SLC29A2, PSMD1, PDGFA, IRF2, FAAP20, DNASE1L3, MBL2, LINC01991, SNHG32, GLRX, RNF167, MIR4322,
HSPA1B, SLC25A25-AS1, RNU6-304P, RNA5SP192, TMA7, SMIM14, PSMA5, IL17B, TUBB1, CCDC51, MIRLET7A3, PHB2, MIR145, ZNF513, SLC2A14, SNORD48, ITIH2, EMG1, NAT9, CHD9, SGK2, ANO8, ASAP2, LINC01762, CELSR3,
SCARNA12, GTPBP3, ITPRIPL2, KCNQ1OT1, DHRS3, EPN3, SLC38A12, C6orf132, PA2G4, MIR4530, LMNTD2, FUOM, BSG, CBLC, MIR6513, MALSU1, LINC00315, MIR4999, OSTF1, PHRF1, RASSF7, NMRK1, MGST2, SLCO4A1, AMDHD1,
RNU6-1161P, CDX1, TPM1-AS, LOH12CR2, BORCS5, MMAB, VPREB3, SNORD52, NINJ1, CCDC38, SAMD1, TBCCD1, CCDC117, SARDH, RNU6-990P, RAB11B, MIR141, NR0B2, MIR200CHG, MIR200C, UCKL1, SLC25A19, ZHX2, PXMP4, STIM1,
ZFP36, RN7SL363P, ADGRG6, CALML3, ANKRD11, UCN2, TRAM2, TRAM2-AS1, LLGL2, CAPN9, C22orf31, SPG7, ALDH1B1, ZMYND8, ARMC7, MRPL55, PLK3, CNN2, SULT1A2, MIR483, MIR4429, GIP, RNU7-94P, ARID3A, SAMD10,
MVK, SLC22A25, PPM1N, TTLL5, OBSL1, LARP4, C19orf67, RAB11B-AS1, MIR5093, PLEKHG2, ELL2, PTTG1IP, LINC01814, ZNF771, NPM2, INAVA, MIR6750, REPIN1, MLX, BAG4, MIR4729, PEDS1, RPL18, PEDS1-UBE2V1, LINC02585,
TRIM71, UTS2R, CREB3L3, CAMK2N1, LINC01526, SPHK2, RNA5SP497, SLC25A34-AS1, TBX4, LSM1, KLF6, LYZ, HDAC11, MIR6785, CLIP2, DNAJB11, IL27, PFKFB4, LINC01767, E2F1, PRDX1, CCAR2, LTO1, LINC02453, MEF2D,
CD22, NHSL3, HSPA1A, SNORA79B, FURIN, SLC4A11, LPIN2, CFLAR, HSPA1L, LINC01708, ZNF213-AS1, DCAF11, GREP1, RMI2, HDAC11-AS1, NACC1, TCF7, AOC3, CHST13, RNU6-600P, VASP, PRPF6, SRMS, FNDC11, SLC27A5,
CHRNA4, NPC1L1, NRL, ATF4, DBP, C1orf35, RANGAP1, H4C1, SP2-AS1, MAT1A, PNPO, MIR365A, GSDMD, DOCK6, INHA, ENPP7, EPHA2, DDAH2, DRC10, IRF1, TPCN1, ARHGAP5-AS1, TCIM, ARSB, CCDC88B,
PYCR1, UNC93A, TENT5A, TM4SF5, GTF3C2, FNDC3B, CNOT8, MTHFS, AK1, ITIH3, ABCD1, UTRN, SPOCK2, TRIB3, BCAP31, SLC29A1, ELL, LIM2, KRTAP3-1, RNU6-391P, LINC02130, RNU1-7P, TRMT1, C9orf43, MIR4645,
PRMT2IP, MIR1236, TJP3, LSM2, IL6ST, MBNL2, ST3GAL1, SBK2, FGG, MFRP, CCL27, FAM20A, WNK4, MAB21L4, MYOM1, TXNRD2, GGT1, LINC02292, RNU6-430P, FABP1, MYMX, SLC43A1, ARHGAP5, COG1, RN7SL734P,
MIR5591, MIR6738, PGAP3, EPAS1, FAM181A, RNU6-227P, LINC02900, MIR6781, RNU6-1101P, NATD1, TDRD7, ZKSCAN1, FBXO31, DQX1, RNU6-2, ECH1, MIR5010, MED1, UCKL1-AS1, SERPINA9, MIR1302-8, TBC1D10C, COMT, SCYL1, SACK1E,
LINC00844, AKTIP, RARA-AS1, USP19, H3C1, MIR4775, TMEM259, PSME3, FGL1, TNFRSF19, EXOC7, INTS1, RNU6-961P, FGF19, TMEM82, CEBPB, LINC01484, MIR3944, MIR4672, NCMAP, LRMDA, MUS81, NTMT1, CYP27A1, MIR6749,
POLE3, EGR1, AXIN1, CRIP3, LINC00963, KANK3, TMEM63A, CCL20, POLR3H, GDPD3, VAC14-AS1, ADRM1, LIPE, LINC00494, UROC1, PPIL2, PBXIP1, FAM99B, KPNB1, MIR3620, PCK2, EGFL7, SCN1B, OSGIN1, MIR4517,
CALML6, MIR7155, FN1, FAM181A-AS1, HES7, CLIP1, RN7SL140P, PRDM10-DT, GK, LINC02692, FETUB, PRDM10, PIEZO1, PRSS57, CEBPB-AS1, MILIP, UPP2-IT1, CXADR, ZNF70, MAFG, RBBP8NL, ATP1B1, RN7SL811P, VEGFB, MXRA7,
PARD6B, ATRIP, RN7SKP214, MIR612, ST6GALNAC6, LRRC8A, RN7SL236P, ITPK1-AS1, LCN12, NR1I3, CIMIP4, ABHD14B, ACY1, MIR4651, RTN2, LINC01978, ECHS1, KYAT1, LINC01165, LAMB1, AIG1, DPRX, ADD1, ARHGAP30, F5,
SKIC2, VAT1, RND2, NANOS3, FLNB, NELFE, RN7SL63P, UNC13D, GANAB, SERPINA11, MMP24OS, CYB5A, EXTL1, LY6E-DT, TMEM52, RN7SL284P, C2orf68, SERPINB1, RNU5E-6P, COL9A3, RNU7-14P, C1GALT1, FAXDC2, SPRY1, OR1F1,
HLF, MIEF1, LINC01482, RN7SL317P, RNU6-993P, YPEL3, RNF157-AS1, LINC00235, SMLR1, RNU7-25P, TUSC2, RND1, CCDC163, CAPN15, SLC17A2, PSMC3, MMACHC, CFL1, USE1, HDIP1, RPL29, SH2D6, MRPL28, UBL7, MAPK3,
FSTL3, NDST1-AS1, INTS5, MIR4506, LY6E, GRAMD1A, NDST1, SRP14-DT, TRIM31, INPP5A, KLB, NR1H3, USP2, UBL7-DT, SMPDL3A, FOXN3-AS1, CAPG, GIPC1, SNX15, USP2-AS1, SORL1, SEPTIN9, HNF1A, ACP2, SNORA14A,
ATP13A3, MIR1-1HG, SRP14, MIR4745, CSF1, MYL12A, MDM2, TPM1, MIR3142HG, RNU6-406P, C1QTNF6, PLIN3, CFAP418-AS1, TXNDC11, ABTB2, RNU6-1311P, NFKBIB, FOXJ1, C19orf84, MIR1199, SIRT2, SLC25A33, MIR4758, MPC1, IP6K1,
GLTPD2, AP2S1, VMO1, MISP3, MIR3142, ANAPC5, LINC01979, SPACA4, GRK2, HCG15, TNFRSF6B, HTRA2, MIR4489, RNF34, TRIM65, TBX3, TRPV2, BPIFB1, DPP9, MIR3148, C12orf76, MBNL3, RFK, ETS2, LINC01303
